# 3-beta-hydroxy-Delta5-steroid dehydrogenase (NAD+) activity

Organism: Sus scrofa
Source: Gene Ontology annotations
Aspect: molecular function
Evidence codes: IEA electronic annotation

Catalysis of the reaction: a 3-beta-hydroxy-Delta(5)-steroid + NAD+ = a 3-oxo-Delta(5)-steroid + NADH + H+. Also acts on on 3-beta-hydroxypregn-5-en-20-one to form progesterone.

Genes annotated directly (1):
- HSD3B1 (hydroxy-delta-5-steroid dehydrogenase, 3 beta- and steroid delta-isomerase 1): enables, IEA

Identifier: GO:0003854
Synonyms: 3-beta-hydroxy-D5-steroid dehydrogenase activity
Parent terms: is a steroid dehydrogenase activity, acting on the CH-OH group of donors, NAD or NADP as acceptor
